Organism: Homo sapiens
Source: GenCC gene-disease validity submissions

Genes (1):
- SF3B4 (splicing factor 3b subunit 4): definitive (autosomal dominant, ClinGen) PMID:9097020 PMID:22541558

Disease: SF3B4-related acrofacial dysostosis
Identifier: MONDO:0800483
